Organism: Homo sapiens
Source: ChEA3, ENCODE ChIP-seq library
Content: genes bound by the factor in one ENCODE ChIP-seq experiment

Putative targets (414):
ABCA15P, ABCB6, ABHD2, ABI3, ADAMTS14, ADORA3, AEN, AGBL5, AHI1, AHI1-DT, AKT3, ALCAM, ANG, ANGPTL4, ANKRD1, ANKRD30BL, ANKRD40, ANKRD52, ANLN, ANXA1, ANXA2, ARL6IP5, ASAP1, ASB5, ASB9,
ASPH, ATF3, AZIN1, BABAM1, BCAR1, BCL10, BCL3, BCL9, BCL9L, BCRP2, BFSP1, BLOC1S1, BMAL2, BTBD19, C1QTNF6, CALD1, CAP2, CAPN2, CAV1, CCDC12, CCDC121, CCDC159, CCDC197, CCDC63, CCN2,
CD151, CD63, CENATAC, CHEK2, CHI3L2, CHRNA9, CIZ1, CLCF1, COG5, COL12A1, COL19A1, COL7A1, COPS6, COQ8B, COTL1, CPA4, CRABP2, CTHRC1, CTNNAL1, CTTN, CTTNBP2NL, CYFIP1, DAGLB, DAPK3, DAW1,
DDIT3, DDR2, DENND3, DHRS3, DHX32, DIRC1, DMBX1, DNAJB1, DNM1, DPP9, DSTN, DUS4L, DUSP14, DYNLT4, EDN2, EEA1, EFR3B, EHD3, EIF4E, EIF5, EMP1, EMP3, ENO1, ENO1-AS1, ENO3,
ENTPD7, ERCC1, ERRFI1, EZR, F2R, F3, FADD, FAM131A, FAM184A, FAM86DP, FAP, FBXO11, FGGY, FLNC, FOSL1, FOSL2, FRMD5, FXYD2, GADD45A, GARIN2, GBP2, GDPD4, GFAP, GLIPR1L2, GNG5,
GNGT2, GPBAR1, GPC1, GPN1, GPR39, GPX4, H3-3B, HCFC1R1, HCG11, HDAC7, HEG1, HGSNAT, HRH1, HSCB, HSPA5, HSPB6, HTR7, IFRD1, IGFBP6, IGFN1, IKBKG, IL31RA, IL6R, IL7R, ILF2,
INHBA, INTU, IQCN, IRF6, ISG20, ITGA2, ITGA5, ITGA7, ITGBL1, ITPKC, IVL, JAK2, JKAMP, KBTBD7, KCTD20, KDM6B, KLF10, KLHL41, KPNA4, KRT19, KRT33B, KRT80, KRTAP21-3, LAMC1, LGALS1,
LINC00114, LINC00161, LINC00265, LINC00273, LINC00324, LINC00460, LINC00525, LMNA, LMO7, LOXL1, LTBP3, LY6K, LYPD1, MAD2L2, MAFK, MAP2K3, MAP7D1, MAPK6, MARCHF4, MAST2, MATCAP2, MBD6, MCC, MDC1, MED15,
MELTF, MESTIT1, MFAP2, MGAT5B, MIAT, MICAL2, MICALL1, MICALL2, MIR1245A, MIR1245B, MIR1288, MIR155, MIR199A1, MIR21, MIR301A, MIR3148, MIR3190, MIR3191, MIR3198-2, MIR3648-1, MIR3926-1, MIR3926-2, MIR3973, MIR4280, MIR4439,
MIR4462, MIR4470, MIR4472-2, MIR4492, MIR4505, MIR4521, MIR4648, MIR4653, MIR548AD, MIR563, MIR583, MIR639, MIR663A, MIR663B, MIR760, MMP10, MNT, MPP4, MPRIP, MPV17, MSMO1, MYBPH, MYH9, MYL10, NBR1,
NCOA7, NDUFS7, NEK6, NEURL1, NEXN, NFATC2, NIBAN2, NIPSNAP2, NME1, NME1-NME2, NNMT, NOCT, NOP53, NR1D1, NUAK1, OR2F2, ORMDL3, PAPPA, PCOLCE2, PDCD1LG2, PEA15, PFN1, PHF19, PHF21A, PHYHIPL,
PITHD1, PJA2, PKP3, PLA2G4F, PLAU, PLEKHA2, PLEKHG4, PLEKHJ1, POGLUT3, POLR3E, PPP1R14B, PPP2CB, PPP2R5B, PRDM10, PRDM10-DT, PRECSIT, PRR7, PSMD14, PSMD2, PTPRH, PTPRN, PXT1, RAB13, RALA, RANGAP1,
RAPGEF3, RASGRP3, RBM25, RBPJ, RDH13, RHOBTB2, RHOQ, RIMKLA, RIN1, RIN3, RIPK4, RNASE4, RNF182, RPL24, RRAS, RTN4, RUNX1, S100A10, S100A2, S100A3, SACK1G, SCAF1, SCARNA27, SCFD1, SCN1B,
SCRN1, SEMA3C, SERPINA3, SERPINB8, SERTAD4, SEZ6, SF3A2, SGMS1, SH2D5, SH3D19, SH3RF1, SHC3, SHC4, SHTN1, SLC12A8, SLC22A4, SLC25A26, SLC25A42, SLC25A45, SLC2A2, SLC35G2, SLC38A2, SLC6A17, SLFN12, SMAGP,
SNORA60, SNORA71A, SNORA71B, SNORD11, SNORD1A, SNORD1B, SNORD83A, SP140L, SPATA12, SSBP3, STAT5B, STK40, STX1A, STX1B, SYTL2, SYTL3, TAGLN2, TECR, TENT5B, TGFBR2, THOC6, TIA1, TLR6, TMEM105, TMEM205,
TNC, TNFRSF12A, TPBG, TPM2, TRIB1, TRIB2, TRIM25, TRIM47, TRIP6, TUBA1C, TUBB3, TUBB6, TUBG2, UBC, UCN2, UPP1, URM1, VEZF1, VIM, VOPP1, VTRNA1-1, VTRNA1-2, VTRNA1-3, WASF2, WBP2,
XYLT1, YAP1, ZBED2, ZBTB47, ZBTB7B, ZMYND11, ZNF217, ZNF219, ZNF227, ZNF235, ZNF367, ZNF620, ZSCAN31, ZYX

Experiment (factor, cell type, genome): FOSL2 SKNSH HG19
